# ZNF302

Organism: Homo sapiens
Source: Harmonizome dataset Pathway Commons Protein-Protein Interactions
Set type: interacting protein
Association: protein-protein associations from low-throughput or high-throughput protein-protein interaction data
Measurement: association by data aggregation

zinc finger protein 302. This gene encodes a member of the zinc-finger protein family. The encoded protein contains seven C2H2-type zinc fingers and a KRAB domain, but its function has yet to be determined. Alternatively spliced transcript variants have been described. [provided by RefSeq, Mar 2014] (NCBI Entrez Gene Database, 55900)

Genes (90):
ZNF829, CDCA8, PMF1, ZNF324B, LRIF1, EHMT2, ZNF649, HNF4A, OPTN, ZNF227, SUZ12, RBBP4, DSN1, ZNF324, KPNA3, ZNF688, ZNF195, BCL7A, TIMM50, CHAMP1, ZNF45, ZNF274, CHAF1B, ZNF773, ZNF462,
COPS5, ZFP1, ZNF8, ZNF764, ZNF625, ZNF264, ZNF724, CBX3, ZNF585B, NSL1, SENP7, CBX5, ZNF620, TRIM28, ZNF280D, HGS, MIS12, ACTL6A, ZNF569, IPO8, POGZ, SMARCA4, PPP2CA, PPP2R5A, ZNF518A,
SUV39H2, ZNF552, ZNF585A, NIPBL, PPP2CB, RPL5, ZNF568, SCAI, ZNF566, AHDC1, CAND1, SUV39H1, ADNP, PRR14, SMARCAD1, SGO1, ZNF747, MAU2, CBX1, RPL26L1, RBBP7, PPP2R5E, ZNF689, KPNA2, MAP7D3,
ZNF460, ZFP82, AURKB, RLF, ZMYM3, INCENP, ZNF483, SMARCA2, CHAF1A, RPL26, CLIC1, WIZ, KPNA4, NARF, EHMT1

Link: http://www.ncbi.nlm.nih.gov/gene/55900
